# Ophtalmological

Organism: Mus musculus
Source: miEAA, MNDR mature

microRNAs (10):
- mmu-miR-183-5p
- mmu-miR-96-5p
- mmu-miR-146a-5p
- mmu-miR-214-3p
- mmu-miR-184-3p
- mmu-miR-182-5p
- mmu-miR-451a
- mmu-miR-150-5p
- mmu-miR-106a-5p
- mmu-miR-31-5p
